Transcription factor: CDX2 (caudal type homeobox 2)
Species: Homo sapiens
Database: ChEA3 tissue library, innate immunity
Content: genes co-expressed with the factor in samples of this tissue

Co-expressed genes (300):
ZNF300P1, UBA52P6, RP11-162I7.2, RP11-115M14.1, ACNATP, UNGP3, RP11-712B9.5, RP11-320P11.1, BUD13P1, OR5C1, RP11-78F17.3, ATP6V0CP3, CTD-2290P7.1, IGHV1-18, BRI3P1, RP11-662B19.1, SLC38A8, AC114812.9, RP11-68I18.2, TAS2R50, CH17-39B16.5, RP11-252A24.8, RP11-362I1.2, RP11-294C11.5, MED28P7,
AL022578.1, ZNF415P1, DEFB108B, RP11-335F8.2, HMGN2P19, TRIM80P, RP11-727A23.8, CCDC33, RP11-388G3.1, RP11-1H15.1, AC004980.10, RP11-113A11.1, RP11-754I20.3, RP11-732A19.1, AC096921.2, IGLV2-14, CTD-2158P22.1, EIF4BP5, LMO7DN, ZBED8L, SPDYE17, MSMP, AC017035.2, ADH7, ZNF98,
RPS3P7, CICP7, GOLGA8G, TOMM20P4, HMGN2P20, RP13-488H8.1, RPL21P129, HNRNPA3P7, LGALS9DP, RP11-429P3.2, CTD-2102P23.1, RPL36AP26, RPSAP21, CSNK1G2P1, ALKAL2, SLC13A4, IGHV5-78, GTF2IP14, RP11-7G12.1, MRPS18AP1, AC011933.2, CCT7P1, GOLGA8F, FXYD7, AC016142.1,
AC104981.1, AL133335.1, AZGP1, OR10V3P, PATL2, UGT2B4, MAPKBP1, RP11-266K4.1, CNGA3, ST13P4, PECR, CLCN3P1, HNRNPA3P15, RP11-218F4.2, SLC25A24P1, PRR5-ARHGAP8, NRL, CH17-39B16.1, PPIAL4C, FAM90A2P, RPS3AP39, AC073465.3, IGHV1-69, RPSAP39, PCSK4,
TRPC3, RP11-796G6.1, IGLL5, AC096582.9, RP11-536C10.12, SMPD4P1, RP11-638I8.1, SNX29P2, RP11-98J23.2, RPS10P16, SNTG2, RP11-193E15.4, CTC-308K20.3, RP11-389O22.5, RP11-183G22.1, KLHL14, ST13P6, CYP21A2, BMS1P22, YTHDF2P1, RPSAP54, NEIL1, RAD18, HEATR9, RAD51L3-RFFL,
SLC25A1P5, RPS18P6, CPLX4, BOLA2P2, RP11-592N21.1, PRRG2, PSAPL1, ABCB4, DNAI2, RPS26P3, SUMO1P4, ZNF385B, CDC42P1, AL137860.1, USP44, EDC3, RP4-612B18.1, ADGRF5P1, UBOX5, C14orf93, RIPK3, RPS26P4, AC109829.2, ARIH2OS, MFN1,
FBLN7, FGF10, CXCR5, RP11-146N23.1, RPL7AP4, FBH1, IGLC1, AC016582.2, ZG16, AC015922.5, SH3GL1P1, RPL3P1, ST13P19, ZSWIM9, RP11-407P2.1, RP1-278E11.3, OSCP1, RP11-122G18.7, ODAD2, ZNF701, SLC39A4, RP11-763B22.3, RP11-477G18.1, PLA2G6, SPIN2A,
SLC25A22, RPS6P25, MYO18A, PRELID2, RHCG, CYP2B7P, RPS4XP13, RPL7P1, ISG20, CASTOR1, AC002398.9, DPY19L2P3, DNAAF6, TMPRSS13, ASIC4, ZNF883, KIF19, ROR1, POPDC2, RPL7P9, UPK1A, PGF, RPL23AP57, SCRN2, RP11-65E22.2,
LIMS2, SLC41A1, ANKRD7, RHOH, CTC-484M2.1, LCMT1, EFNA1, CLDN10, C4orf46, CTC-559E9.6, FANCG, GGNBP1, RP11-242D8.2, RPSAP4, SH3BGR, ELL3, HES4, RP1-89D4.1, RP3-340H11.2, ADAD2, PAX5, STAT5A, LMNTD2, C11orf96, NBPF2P,
BLACE, AKNAD1, RORC, SOCS1, EPHX4, RPSAP12, ACTR5, IGLV2-23, LCN6, PYM1, YJU2, RP4-756H11.5, ADIRF, DUSP2, RPL7P6, NANOGNB, PGM5, FRMD8, TNFSF9, MRPS24, RP5-892F13.2, GCSAM, UIMC1, FLT4, ANGPTL1,
OSR2, WI2-89927D4.1, PHLPP1, BARX2, C1QTNF2, RP1-217P22.2, TENT4A, WARS2, ACSM6, AC005251.3, TMEM18, EEF1A1P42, HSF4, ARHGAP24, PCDHGA9, SEC31B, FFAR3, ARID5A, SSTR2, NPM1P24, MAPK11, ACOX3, ITPKC, TEKT4, CCL3L3,
C10orf95, SHFL, GPR132, RND1, TRAF1, CENPQ, N4BP2L1, SHF, RBCK1, KISS1R, ALKBH1, ATF7IP2, ZBTB42, GPR42, SLC6A4, RPS16P5, ISL1, C1orf74, DHX58, USP9YP4, RP11-759F5.1, CCDC51, AANAT, ARHGAP42P4, DNAAF1
